DENND2D (Homo sapiens): relations recorded in MSigDB transcription factor motif sets

DENND2D has its expression controlled by AR; CEBPA; CEBPB; DBP; ESRRA; ETV4; FOXA1; MAF; MAZ; NKX2-1; RUNX1; TFAP2C.